MTHFR
Homo sapiens, Enrichr library BioPlex 2017

Set type: proteins that physically interact with the named protein or belong to its complex
Resource: http://bioplex.hms.harvard.edu/

Genes (19):
- SMPD2 (sphingomyelin phosphodiesterase 2)
- PRPF31 (pre-mRNA processing factor 31)
- CDCA8 (cell division cycle associated 8)
- GNAZ (G protein subunit alpha z)
- KCNV2 (potassium voltage-gated channel modifier subfamily V member 2)
- PCDHB16 (protocadherin beta 16)
- SPATA19 (spermatogenesis associated 19)
- ZNF556 (zinc finger protein 556)
- TMEM223 (transmembrane protein 223)
- NOX5 (NADPH oxidase 5)
- BCL2L11 (BCL2 like 11)
- RASSF1 (Ras association domain family member 1)
- GNAI1 (G protein subunit alpha i1)
- TIGD6 (tigger transposable element derived 6)
- GDF10 (growth differentiation factor 10)
- EPHA1 (EPH receptor A1)
- DCLRE1C (DNA cross-link repair 1C)
- HSD3B2 (hydroxy-delta-5-steroid dehydrogenase, 3 beta- and steroid delta-isomerase 2)
- ZNF263 (zinc finger protein 263)
